protein interaction variant
Caenorhabditis elegans, WormBase phenotype annotations

Variations in the selective and non-covalent physical association between two or more proteins, or a protein and nucleic acid/macromolecular complex, compared to control.

Identifier: WBPhenotype:0001369
Parent terms: is a organism metabolism processing variant
Child terms with annotated genes: protein protein interaction variant (584); protein RNA interaction variant (13); protein DNA interaction variant (12); microtubule polymerization variant (11)
Further genes annotated only to more specific terms: 611

Genes whose perturbation gives this phenotype (10):
- memo-1 (Protein MEMO1;Protein memo-1 homolog): (RNAi) WBPaper00050656
- daf-2 (Insulin-like receptor subunit beta;Protein kinase domain-containing protein;receptor protein-tyrosine kinase): (RNAi) WBPaper00040689
- akt-1 (Serine/threonine-protein kinase akt-1): (RNAi) WBPaper00040689
- eri-5 (Protein kinase domain-containing protein;Tudor domain-containing protein): (allele) WBPaper00027057
- daf-16 (Forkhead box protein O): (RNAi) WBPaper00040689
- eor-1 (C2H2-type domain-containing protein;Zinc finger protein): (allele) WBPaper00035551
- H20J04.6 (Transmembrane protein 222): (allele) WBPaper00038354
- mog-2 (putative U2 small nuclear ribonucleoprotein A'): (allele) WBPaper00038354
- eri-3 (Reverse transcriptase domain-containing protein): (allele) WBPaper00027057
- rsa-1 (Serine/threonine-protein phosphatase 2A regulatory subunit rsa-1): (allele) WBPaper00041923
